Organism: Homo sapiens
Source: Harmonizome dataset HPO Gene-Disease Associations
Set type: phenotype
Association: gene-phenotype associations by mapping disease genes to disease phenotypes
Measurement: association by data aggregation

Genes (10):
CLCN5, CYP27B1, CCN6, VDR, GDF5, COL11A2, PIK3R1, CYP2R1, SLC34A3, COL10A1

Set: enlarged epiphyses
Increased size of epiphyses. (Human Phenotype Ontology, HP_0010580)
Link: http://compbio.charite.de/hpoweb/showterm?id=HP:0010580
